Organism: Homo sapiens
Source: Enrichr library CCLE Proteomics 2020
Set type: proteins with high abundance in a cell line or tissue by mass spectrometry
Resource: https://portals.broadinstitute.org/ccle

Genes (448):
AATF, ABHD15, ACTL6A, ACTR5, ACVR2A, ADD1, ADH7, ADNP, AHCTF1, AKR1D1, ALAS1, ANKRD24, ANKRD26, AP5B1, APBA1, APC2, ARID1A, ARID2, ARID3B, ARID4A, ARID4B, ARID5B, ATAD5, ATAT1, BACC1,
BACH1, BAP18, BAZ1A, BCAS3, BCL11A, BCL11B, BCL7C, BCLAF1, BICRA, BRD1, BRD10, BRD2, BRD4, BRDT, BRMS1L, BRWD1, BSG, C14orf93, C16orf96, C17orf75, C1D, C21orf91, CA1, CACHD1, CACNA1A,
CACNA2D1, CCAR1, CCDC88C, CCT2, CCT5, CD58, CD7, CDC40, CDC5L, CDH2, CDKL5, CEBPG, CENPH, CEP120, CEP128, CEP152, CEP164, CEP63, CHD3, CHERP, CIZ1, CNTN1, CNTROB, COL13A1, COL4A1,
COL4A5, COL4A6, COQ3, CPSF2, CPSF3, CPSF4, CSTF2T, CTDSPL2, CXXC4, CYB5A, CYP1A1, CYP3A7, CYP4F3, DCAF1, DCAF5, DCP1B, DGCR6, DGCR6L, DGKZ, DHX58, DIDO1, DIPK2A, DMKN, DNMT3A, DNTT,
DNTTIP2, DOT1L, DR1, DSG3, DUSP16, E2F6, EDC3, EHMT2, ELAVL1, EPB41L4A, ERC1, ESCO1, EVI5L, EZH1, FADD, FGFR2, FKBP4, FNIP1, FRMD4B, FRS2, FSIP2, GBP4, GBP5, GBP6, GCAT,
GCDH, GEMIN2, GFM1, GJC1, GLI3, GLT8D2, GNB1, GNB4, GNL1, GORASP1, GPATCH1, GPSM2, GPX3, GRAP2, GRIP1, GSTM1, GSTM3, GSTM4, H2BC1, HBD, HDAC2, HMGXB4, HNRNPA2B1, HNRNPC, HNRNPH1,
HNRNPL, HOMER1, HOMEZ, HSD17B8, HSPA1A, HSPA4, ICE2, IGF1R, IGSF3, ING2, ING3, INO80C, INPP5B, IRAG2, ISL2, ITGA4, JAKMIP1, KANSL3, KCNJ15, KDM2B, KDM6B, KIAA0040, KIDINS220, KIF23, KLRG2,
KMT2B, KPNA4, KRT17, KTN1, KYAT3, L2HGDH, L3MBTL3, LCORL, LIG3, LIN7C, LMNB1, LMNB2, LRRC8D, MAD1L1, MAEL, MAGEA1, MAGEA4, MAGEA8, MAGEB2, MAN2C1, MARK3, MATR3, MDC1, MED11, MED13,
MEGF9, MESD, METAP1, MFAP3L, MGA, MIDEAS, MIS18BP1, MMP11, MNT, MPDZ, MPHOSPH10, MSL1, MTA1, MTDH, MTERF1, MTF2, MUTYH, MYBPH, MYO1G, MYZAP, NABP2, NAIF1, NCCRP1, NDUFB1, NFE2L2,
NFRKB, NGDN, NOL11, NONO, NPTX2, NRAS, NRF1, NRG1, NSMCE4A, NSRP1, NTRK2, NUP133, NUP153, NUP214, NUP35, NUP37, NUP54, NUP58, NUP88, NUP98, OBSCN, ODAD2, P4HTM, PALM2AKAP2, PARD3,
PARN, PARP10, PAX9, PAXIP1, PCDH19, PCGF2, PDCD2L, PDIA5, PELI2, PELI3, PHC3, PHF12, PHF14, PHF20, PHF23, PHGDH, PKP1, PLXNB3, PML, PNKP, PNN, POLR1C, POLR1F, POLR2H, POLR2K,
PPFIA1, PPFIA2, PPIL4, PPM1E, PPP1CB, PPRC1, PRMT6, PRPF19, PRPF38A, PRPF40A, PRPF40B, PRR12, PSMB3, PSPC1, PTGFRN, PTPRD, PTPRG, PTPRZ1, PXYLP1, RABGAP1L, RACGAP1, RAD21, RAI1, RANBP2, RANBP9,
RANGAP1, RAP1A, RAP1B, RBBP8, RBM12B, RBM14, RBM15, RBM25, RCL1, RCN2, REPS1, REV3L, RIF1, RING1, RMDN1, RNF123, RNF31, RNF34, RNPC3, RNPS1, RPRD2, RRP9, RSBN1, RUVBL1, S100A2,
SAGE1, SAP130, SAV1, SCRIB, SDK1, SERPINB13, SERPINI1, SETBP1, SETD2, SETDB2, SF3A1, SF3A3, SF3B2, SF3B6, SFPQ, SHANK1, SHANK2, SHPRH, SIGMAR1, SINHCAF, SIPA1L1, SIPA1L2, SIPA1L3, SKIL, SKOR1,
SLC1A5, SLC33A2, SLC43A1, SLC7A11, SLC7A8, SLCO3A1, SLFN13, SLX4, SMARCB1, SMARCC1, SMARCE1, SMYD3, SNRNP40, SNRNP48, SNRPA, SNRPB, SNU13, SON, SORCS1, SOX1, SOX2, SOX3, SS18, SSH2, STIM2,
STK33, STON2, STX6, SUDS3, SULT2A1, SUMF2, SUPT6H, SYNE2, TASOR2, TBL1XR1, TCF12, TEDC1, TENT4A, TFAP4, TGFBR3, TICRR, TMCC2, TMEM163, TMOD2, TNRC18, TOMM7, TP53BP1, TP63, TPR, TRA2B,
TRAPPC13, TRIM24, TRIM33, TRPM7, TRPV4, TSPAN7, TTC39B, TTF2, TUBAL3, TUBGCP5, UBE2L6, UBN2, ULK3, USF2, UTP23, VPS37C, WASF1, WDHD1, WDR20, WDR25, WDR89, WIZ, WNK1, WNT5A, WTIP,
YEATS4, YLPM1, ZBTB2, ZBTB34, ZBTB38, ZBTB5, ZC3H13, ZC3H14, ZC3HC1, ZCCHC10, ZDHHC5, ZFC3H1, ZMYND8, ZNF292, ZNF397, ZNF407, ZNF462, ZNF592, ZNF608, ZNF644, ZNF746, ZSCAN29, ZSWIM9

Gene list: TE6 OESOPHAGUS TenPx17
